Organism: Homo sapiens
Source: Rat Genome Database disease ontology annotations
Evidence codes: IAGP association of genotype and phenotype

Genes annotated directly (1):
- NCSTN (nicastrin): IAGP from ClinVar; IAGP from OMIM; IAGP from ClinVar PMID:17576681; 4 more

Disease: Familial Acne Inversa 1
Identifier: DOID:9003136
Synonyms: ACNINV1; NCSTN-related condition
Parent terms: is a Familial Hidradenitis Suppurativa
